trans-2-enoyl-CoA reductase (NADPH) activity
Gallus gallus, Gene Ontology annotations

Catalysis of the reaction: acyl-CoA + NADP+ = trans-2,3-dehydroacyl-CoA + NADPH + H+.

Identifier: GO:0019166
Parent terms: is a oxidoreductase activity, acting on the CH-CH group of donors, NAD or NADP as acceptor
Aspect: molecular function
Evidence codes: IBA biological aspect of ancestor; IEA electronic annotation

Genes annotated directly (2):
- DECR2 (2,4-dienoyl-CoA reductase 2, peroxisomal): enables, IEA
- PECR (peroxisomal trans-2-enoyl-CoA reductase): enables, IEA; IBA
